Pathway: D-myo-inositol (1,4,5)-trisphosphate degradation
Species: Homo sapiens
Database: HumanCyc, ConsensusPathDB

Genes (13):
BPNT2, IMPA1, IMPA2, INPP1, INPP5A, INPP5B, INPP5F, INPP5J, INPP5K, INPPL1, OCRL, SYNJ1, SYNJ2
